Transcription factor: Nkx2-8 (NK2 homeobox 9)
Species: Mus musculus
Database: TFLink, small-scale evidence

Targets (1):
- Akip1 (A kinase interacting protein 1): inferred by curator [TRRUST]; PMID 23604637, 29087512
